Organism: Xenopus tropicalis
Source: Gene Ontology annotations
Aspect: biological process
Evidence codes: IBA biological aspect of ancestor

Genes annotated directly (1):
- plekho1 (pleckstrin homology domain containing O1): involved in, IBA

Further genes annotated to more specific terms (1):
tmem182

GO term: regulation of myoblast fusion
Any process that modulates the frequency, rate or extent of myoblast fusion.
Identifier: GO:1901739
Parent terms: is a regulation of syncytium formation by plasma membrane fusion
Regulates: regulates myoblast fusion
Child terms with annotated genes: negative regulation of myoblast fusion (1)
